Organism: Homo sapiens
Source: ChEA3, GTEx co-expression library
Content: the 300 genes whose expression follows the factor's most closely across GTEx samples

Co-expressed genes (300):
PIWIL3 ZP4 DPPA3 NLRP5 FOXR1 KCNQ1-AS1 VRTN FIGLA TBPL2 DPPA5 LINC01511 ACTL8 ZAR1 MAGEB2 MAGEC1 MAGEA3 MAGEA4 TFDP3 LUZP4 TRIM60 MAGEA6 MAGEC2 TUBB8B PPP4R3C PASD1
MAGEB1 PNMA6E MAGEB6 CHEK2P2 MAGEA1 DMRT1 DCAF12L1 RBMXL3 PAGE5 MAGEB10 ANHX PAGE1 MAGEB3 PRAME ESX1 EZHIP TRPC5OS FATE1 TSPY2 DCAF4L1 TKTL1 KIAA1210 TAF7L PRR23A TOPAZ1
NPAP1 ISYNA1 RTL9 PAGE2 DEFB119 SPO11 DCAF4L2 LINC01148 DCAF8L1 DPPA2 VCX3A GSC2 TSPYL6 PRR23B MAGEB16 CTCFL TSPY1 TDRD1 FMR1NB SSX3 PRND WNK3 NXF4 MAGEA10 FBXO47
OOSP2 CST9L TRIM71 CMTR1 PIWIL2 FOXR2 MEIOSIN SAGE1 EPPIN DEFB123 TEX101 PLEKHG4 C19orf84 RHOXF2 TOMM34 TDRD12 XAGE5 MAGEA11 DAZL SEPTIN14 LINC01019 FTHL17 CCNB3 SLC52A3 CCDC73
BTBD18 DPEP3 ASZ1 LINC00351 SYCP1 CT47B1 SMC1B TDRG1 PHF8 UTF1 PRDM9 GLUD2 NLRP4 SYCP3 LINC02096 NANOS2 MAGEB4 LINC01647 HERC5 RNF17 CCDC172 TSPY10 ZCWPW1 MEIOB LINC01947
DDX43 DCAF8L2 MORC1 RHOXF2B C18orf63 DMRTC2 ASB9 WFDC6 VCX2 LINC01030 OTUD6A LINC02116 SSX1 STK31 ZNF541 NXF3 GSTM3 KDM1A NLRP9 PRSS38 LINC00564 ZNF711 IFI27L1 KEL RBMY1E
TEX14 RBMY2FP SUPT5H STAG3 ZNF729 FSHR MAJIN NLRP13 FAM9A BMP15 HENMT1 BUD23 MOV10L1 PTPRVP INHA TERB1 TEX19 MAGEB18 MAGEA12 RBM46 TDRD5 RAD51AP2 ANKRD31 STRN4 SERPINA5
MIR202HG CT55 NR6A1 PRDM7 C5orf47 TSPYL5 ZNF560 HORMAD1 C1orf146 HMGN5 PRDM14 TPRX1 RAD9B FKBP6 REEP6 RBM44 SUSD3 LINC01692 LINC01203 USP26 VCX XRCC6 DDX4 DRC9 PHF13
DMRTB1 LINC01419 KDM5B TBX22 LIN28B SLC25A31 KASH5 PAQR7 H2BC1 BRME1 CHODL IHO1 PRRC2A SYCP2 TRIM28 EID3 ZSCAN5B CRYGC HORMAD2 INCA1 GDPD4 ADAD2 SYNGR4 PRR19 CBX2
SLC6A10P TSPY3 MEX3B DBF4B GDF9 TDRD9 SBNO1 MSH6 IFT122 DPPA4 AACSP1 C2orf78 GGA1 KCNK13 HSF2BP KIF24 SCAND3 TUBB4B SYCE1 REDIC1 KCTD19 NUP188 SAP130 KRABD1 PAGE2B
TEX30 VCX3B NCOR1P1 NAA11 EXD1 SCML2 TEX12 TCF3 LINC02105 LINC01206 AP2A1 PKMYT1 RAE1 LINC00554 NLRP11 PSMA8 NUDT10 ESPN TCAM1P RAD17 LINC01838 SENP1 TGIF2LY TEX15 SLC25A3P1
LINC01683 BAG6 SRRT MRGBP MED15P9 DNAJC5G HSD17B3 FBXO21 FBRS HLTF RBMXL2 S100PBP DMC1 SYCE2 WDR62 OOEP TESMIN PRPS2 SPATA22 CETN3 CLDN11 PRR23C RNASE1 LINC01757 LINC01606

Transcription factor: NOBOX (NOBOX oogenesis homeobox)
